Organism: Homo sapiens
Source: ChEA3 tissue library, skin
Content: genes co-expressed with the factor in samples of this tissue

Co-expressed genes (300):
NLRP12, FCRL2, MYT1L, KCNG4, ABHD1, SPIB, TMEM266, SLC26A8, ATP1A4, CYP3A43, CEACAM22P, AC111200.2, HAMP, MEFV, SVOP, PSPN, CTD-2521M24.4, BEND2, TCF23, RP11-229P13.2, SCIMP, TMEM105, FRRS1L, MTCO1P25, RP11-270M14.1,
AC016712.1, CYP1A2, STMND1, RHBG, CMB9-22P13.1, SLC36A2, IZUMO2, BCL2L15, RPS6P20, ZNF713, CDH17, BNIP3P28, AMD1P4, GP2, AC110926.4, HMGB1P39, SULT2A1, RSPH10B2, RP11-566K19.12, ZNF843, AP006285.1, AP006285.2, CFAP97D1, RP11-586D19.1, VSIG1,
KCTD19, LINC03042, PDCD6IPP2, NPFFR1, MRPS17P1, ADGRD2, CFAP74, AC156455.2, FCAR, SIGLEC11, LILRA2, RP11-58E21.1, SRARP, ELOCP33, CDH18, CCDC198, Z97634.3, ABCC6, TTC16, PRAM1, RP11-77H9.1, CATSPERG, CABP4, DAND5, PDE6B,
POLN, TLR10, NCMAP, KCNK3, TMEM145, TPTE2P2, CTRC, CLNK, RP11-809N15.3, RP11-333E13.4, SWSAP1, RP11-804M7.1, SMIM31, MSANTD1, FRMPD3, CTC-281F24.3, YWHAQP5, AC019109.1, RP11-310N16.1, FBXW10, SLC13A5, RP11-346I3.2, WDR31, DNAJC5B, FAM9B,
PDZD7, FFAR4, IYD, ASB18, ACTG1P9, ACOXL, PRND, C5AR2, SLC28A2, RP11-791G16.2, NOS2P3, AC009967.3, TBXA2R, PRLHR, TERB1, NAP1L6P, TLCD3B, AC073065.3, ZNF382, SLC19A4P, PDE4C, RP11-124D2.7, HCAR1, ANKRD62, MDS2,
ZNF556, AL354828.2, USHBP1, ZNF396, SLC36A3, DYDC1, TMPRSS11BNL, VENTXP4, RBM22P2, DACT3, SLAMF6, SNTG1, GSTT4, DGKB, MRLN, TRIM73, IZUMO1, CTC-543D15.1, DIRAS2, CIROZ, MOBP, MAST1, ZIM3, TMEM213, CRX,
LGSN, NOTO, PRR27, ZNF620, ADRA1A, RP11-483G21.3, PNLIPRP1, IL12RB1, MORN3, PLEKHD1, CATIP, MKRN9P, RP3-499B10.3, BNIP3P37, PTCHD1, BSND, HMGB1P8, PTGES3L, CHRNB4, ZNF969P, PLA2G2C, MINAR2, TMEM191C, LRRD1, PRR19,
PRSS40A, RP11-624J6.2, MARCKSL1P2, CYP17A1, CDC20B, IAPP, WNT9B, CCNB3P1, UNGP1, ZNF674, RP11-153I24.5, SAG, PPP5D1P, AC010886.2, OR51E2, ONECUT3, SLC11A1, ZBTB8B, F2RL3, WFDC8, AL049794.1, SLC52A1, SCN3B, SYT5, APOC1P1,
C1orf167, OTUD6A, HSD17B13, DMBT1L1, TSLIG3C, RP11-347C12.3, FUT6, MTND4P30, NMNAT1, AGMAT, ZNF90P3, TMEM130, RP11-169L17.3, KLB, AGBL4, HRH4, KRTAP9-6, CASP16P, CTB-134H23.3, MYCBPAP, ZNF554, IARS2P1, RP11-231P20.2, PCDHGA8, CTB-167G5.6,
NYAP2, RP11-52B19.10, LRRC36, RP11-339B9.1, HSCB, AC074019.2, CTD-2547L16.3, DOCK8-AS1, NUGGC, CSTL1, VENTX, MTND1P10, CA5A, TAS2R4, LRMDA, ZNF785, CLEC3A, RP11-551L14.4, INGX, RPLP0P2, FLT3LG, RPL21P135, ACBD7, OLA1P2, MYL10,
GPR82, C2orf92, RP11-44F14.1, SPMIP5, RP11-307A17.2, LILRB1, ADGRG2, AC005176.2, RHEX, HAP1, SYNPO2L, TMEM78, CCDC62, CTC-539A10.7, GRM6, RP13-130D24.1, SPACA6, C2orf81, AARD, RP11-617J18.1, AC105339.1, WDR97, GFI1B, SLC25A34, ZNF665,
ATP5F1EP2, ATP6V0D2, ARL11, ADAM29, DFFB, RP11-583F2.1, SIGLEC8, SNX29P2, ZFR2, KCNA7, CHST6, KIF6, SEC14L4, AL354828.1, NR1I3, FAM227A, RP11-365F18.3, RP5-1000K24.2, EXD1, SLC30A2, C2orf80, GPR26, GOLGA6L22, A1BG, RP11-480I12.9

Transcription factor: ZNF835 (zinc finger protein 835)
